NR1I2 (Homo sapiens): relations recorded in curated interaction databases

NR1I2 interacts with ACTN2 (BIND/BioGRID/HPRD) [PMID 15604093]; ATF3 (BioGRID) [PMID 35372071]; ATP6AP1 (IntAct/BioGRID) [PMID 21988832]; CCL24 (IntAct) [PMID 33179750]; CCL3L1 (IntAct) [PMID 33179750]; CCL3L3 (IntAct) [PMID 33179750]; CEBPA (BioGRID) [PMID 20624854]; CHMP1A (BioGRID) [PMID 15604093]; CSF2 (IntAct) [PMID 33179750]; CXCL2 (IntAct) [PMID 33179750]; CXCL3 (IntAct) [PMID 33179750]; DDB1 (BioGRID) [PMID 24438055]; DNAJC7 (BioGRID) [PMID 35053380]; DNMT3L (BioGRID) [PMID 24952347]; DYRK2 (BioGRID) [PMID 24438055]; EP300 (BioGRID) [PMID 26855179]; FGR (IntAct/BioGRID) [PMID 21988832]; HNF4A (BIND/BioGRID) [PMID 14988562, 15331348, 16455805]; HSP90AA1 (BioGRID) [PMID 22939624, 35053380]; HSP90AB1 (IntAct) [PMID 22939624]; IFNA10 (IntAct) [PMID 33179750]; IFNA5 (IntAct) [PMID 33179750]; IL12B (IntAct) [PMID 33179750]; IL20 (IntAct) [PMID 33179750]; IL25 (IntAct) [PMID 33179750].
NR1I2 interacts with IL31 (IntAct) [PMID 33179750]; IL33 (IntAct) [PMID 33179750]; IL36A (IntAct) [PMID 33179750]; MAPK7 (IntAct/BioGRID) [PMID 21988832]; MDM2 (BioGRID) [PMID 35372071]; NCOA1 (BIND/IntAct/BioGRID/HPRD) [PMID 12072427, 12909012, 15331348, 15604093, 16455805, 17429319 and 4 more]; NCOA2 (BioGRID) [PMID 23160820]; NCOA3 (BioGRID/HPRD) [PMID 16219912]; NCOA6 (BioGRID) [PMID 21292004]; NCOR1 (BioGRID) [PMID 18978041]; NCOR2 (BioGRID/HPRD) [PMID 12072427, 16144941, 16219912]; NFATC4 (IntAct/BioGRID) [PMID 21988832]; NR0B2 (BioGRID) [PMID 16455805]; NR5A2 (BioGRID) [PMID 15331348]; NUCB2 (BIND/BioGRID/HPRD) [PMID 15604093]; ONECUT1 (BIND) [PMID 14988562]; POU1F1 (BioGRID/HPRD) [PMID 11891224]; PPARGC1A (BIND/BioGRID/HPRD) [PMID 15322103, 15331348, 15604093, 16455805]; PPIA (BioGRID) [PMID 25678563]; PRMT1 (BioGRID) [PMID 19144646]; PSMC5 (BIND/BioGRID/HPRD) [PMID 14702340, 15604093]; RBBP7 (BioGRID) [PMID 24438055]; RBCK1 (BioGRID) [PMID 23160820]; RPS6KB1 (BioGRID) [PMID 19171678]; RXRA (BIND/IntAct/BioGRID/HPRD) [PMID 9727070, 15604093, 22976785, 23160820, 23602807, 26855179].
NR1I2 interacts with RXRB (BIND/BioGRID/HPRD) [PMID 9727070, 15604093, 23536728]; RXRG (BIND/BioGRID/HPRD) [PMID 15604093]; SDF4 (BioGRID) [PMID 21988832]; SRC (HPRD) [PMID 12072427]; TADA3 (BioGRID) [PMID 20413580]; TCERG1 (IntAct/BioGRID) [PMID 30021884]; TFAP2C (IntAct/BioGRID) [PMID 21988832]; TP53 (BioGRID) [PMID 23536728]; TRIM21 (BioGRID) [PMID 35053380]; UBE2I (BioGRID) [PMID 20719936]; UBR5 (BioGRID) [PMID 24438055].
NR1I2 is in a complex with NCOA1 (IntAct) [PMID 12909012, 14681455]; RXRA (IntAct) [PMID 14681455, 23602807].